Streptomyces niveus: curated Gene Ontology annotations
Source: UniProt-GOA
Evidence codes: IDA direct assay; IPI physical interaction; ISS sequence or structural similarity

methylation (biological process, GO:0032259)
- novO (8-demethylnovobiocic acid C(8)-methyltransferase): involved in, IDA PMID:16274243
- novP (Demethyldecarbamoylnovobiocin O-methyltransferase): involved in, IDA PMID:14694473
- novU (C-methyltransferase NovU): involved in, IDA PMID:15752721

novobiocin biosynthetic process (biological process, GO:0043642)
- novW (dTDP-4-dehydrorhamnose 3-epimerase): involved in, IDA PMID:15752721
- novO: involved in, IDA PMID:16274243
- novH (Novobiocin biosynthesis protein H): involved in, IDA PMID:11325587
- novN (Decarbamoylnovobiocin carbamoyltransferase): involved in, IDA PMID:14694473
- novI (Cytochrome P450 NovI): involved in, IDA PMID:11325587
- novL (8-demethylnovobiocic acid synthase): involved in, IDA PMID:10801869
- novP: involved in, IDA PMID:14694473
- novS (dTDP-4-keto-6-deoxy-D-glucose reductase): involved in, IDA PMID:15752721
- novM (L-demethylnoviosyl transferase): involved in, IDA PMID:12680772
- novU: involved in, IDA PMID:15752721
- novQ (4-hydroxyphenylpyruvate 3-dimethylallyltransferase): involved in, IDA PMID:19557032
- novK (Short-chain dehydrogenase/reductase family member NovK): involved in, IDA PMID:16171397
- novJ (Short-chain reductase protein NovJ): involved in, IDA PMID:16171397

S-adenosylmethionine-dependent methyltransferase activity (molecular function, GO:0008757)
- novU: enables, IDA PMID:15752721

acid-ammonia (or amide) ligase activity (molecular function, GO:0016880)
- novL: enables, IDA PMID:10801869

carboxyl- or carbamoyltransferase activity (molecular function, GO:0016743)
- novN: enables, IDA PMID:14694473

glucose-1-phosphate thymidylyltransferase activity (molecular function, GO:0008879)
- novV (Glucose-1-phosphate thymidylyltransferase): enables, ISS

hexosyltransferase activity (molecular function, GO:0016758)
- novM: enables, IDA PMID:12680772

isomerase activity (molecular function, GO:0016853)
- novW: enables, IDA PMID:15752721

ligase activity (molecular function, GO:0016874)
- novH: enables, IDA PMID:11325587

magnesium ion binding (molecular function, GO:0000287)
- novS: enables, IDA PMID:15752721

metal ion binding (molecular function, GO:0046872)
- novL: enables, IDA PMID:10801869

methyltransferase activity (molecular function, GO:0008168)
- novO: enables, IDA PMID:16274243
- novP: enables, IDA PMID:14694473

monooxygenase activity (molecular function, GO:0004497)
- novI: enables, IDA PMID:11325587

oxidoreductase activity, acting on the CH-OH group of donors, NAD or NADP as acceptor (molecular function, GO:0016616)
- novS: enables, IDA PMID:15752721
- novJ: enables, IDA PMID:16171397

prenyltransferase activity (molecular function, GO:0004659)
- novQ: enables, IDA PMID:19557032

protein binding (molecular function, GO:0005515)
- novK: enables, IPI with UniProtKB:Q9L9F8 PMID:16171397
- novJ: enables, IPI with UniProtKB:Q9L9F7 PMID:16171397

transferase activity, transferring alkyl or aryl (other than methyl) groups (molecular function, GO:0016765)
- novQ: enables, IDA
